# thyroid gland (part 3 of 3)

Organism: Sus scrofa
Source: TISSUES (Jensen lab), experiments channel; confidence from 1 to 5
Aspect: BrendaTissueOBO

A two-lobed endocrine gland found in all vertebrates, located in front of and on either side of the trachea in humans, and producing various hormones, such as triiodothyronine and calcitonin.

Genes annotated directly: confidence 1, Array, continued:
SC5D, SMNDC1, SPPL3, PCSK7, ESF1, NAALADL2, BLTP3A, RHOB, KCTD2, SNX3, ADAMTS9, GMPPA, PISD, NOPCHAP1, ATP6V1C1, ZCCHC14, NONO, VCAN, KIFAP3, CNOT9, SLC25A32, PCYT1A, TMEM248, ISG15, MBTPS1,
KATNAL1, MIR1224, ATP1A4, TRAF3IP2, SFT2D1, RNF217, TOX4, ESYT2, NGEF, STAT5B, TRAPPC9, BAZ2A, TCFL5, KLF13, GALNT7, BICD1, ACADVL, TAF8, CHIC1, TFIP11, TRIM25, PLEC, TP23, IL6ST, TMED8,
EZR, TTC28, AGO4, WNK3, LRCH2, UQCRFS1, VMA12, HCCS, FLNB, FCGBP, RELCH, RACGAP1, KLHL42, RHOQ, SGPP1, PEAK1, TMCO1, PPIE, PSMD12, GK5, DCHS1, SRPRB, TEX264, TARDBP, SGMS1,
PCIF1, PTBP2, UCHL5, EIF5B, IL17RA, MTR, TMX1, TTI1, TMC4, HEYL, CASC3, TMEM39A, DNAJB9, SH3KBP1, ANAPC2, NCOA5, TRIM33, RABGEF1, MCEE, EXPH5, NFKB1, AGPAT2, ACVR1B, GRAMD2A, ASIC1,
BDP1, LHB-2, RFC2, PJA1, PTTG1IP, PHETA1, CHL1, USP37, F1S7L1_PIG, HS6ST2, TWF1, CHD8, PITRM1, HSD17B10, PATZ1, SUCO, CCNL2, ALKBH6, BANK1, ASB7, FBXL4, LARP4, ST6GAL1, SRSF2, ADAM22,
HES7, LIN7C, TIMM21, SPG11, GOLGA1, GALNT12, FAM3C, SLC9A2, CLDN5, MRPS34, RELN, TMEM268, GNAI1, CMIP, RBM26, SYF2, F1SCQ0_PIG, FYRD1, AFDN, A0A5G2RBJ3_PIG, NUP153, SEC61A2, UBA5, CYP7B1, OXSM,
GPBP1, SNX27, KCTD10, FREM2, SOX13, MAPK8, TGM2, CRYBB3, NUDT21, RAB11FIP1, GPR155, PTPN4, POLR2G, TNS3, RYBP, HHAT, BCAT2, ALDH9A1, F1RW79_PIG, C16orf58, DNAJC16, PIP5K1A, DENND6A, ECM1, UPF3B,
SMC6, BIN1, AUTS2, SFRP2, ARFIP1, GAK, TTPAL, UTP20, MTHFD2L, GALM, CCDC43, RFX1, JARID2, STK17B, TGFBR3, REST, TMEM106B, ADCY6, PPIL4, ZCCHC17, OGFOD2, WASHC1, CHMP2A, BYSL, KLF8,
CD86, PTPN14, RANBP3, BTG1, DET1, HGSNAT, LOC100513889, CLEC18, MIR192, ASB1, CENPK, HERC1, PHF8, POLD3, SAMD4B, HS1BP3, CDK5RAP2, STK36, LOC100736566, NIPBL, KDM4A, DLGAP2, TET3, CSTF2T, GHRHR,
NDUFS6, FAM117B, SIN3A, DTNBP1, NUP62, RHOA, PPIL2, AMOTL1, IFT22, IFT46, VEZT, N4BP2, C18orf25, MED15, VAPA, USP10, ACSF2, NEMP2, TUBGCP4, ATXN7, ITGA10, PLEKHM3, RBBP5, DEDD, LUC7L,
ssc-miR-769-3p, TC2N, RAPGEF1, MESD, ERGIC1, PRMT1, CNIH1, KLF7, TKTL2, TRMT2A, CHURC1, AP5S1, ZRANB1, EP400, CYP39A1, EEF2, DMXL2, LTA, SEMA3D, LRRC45, CDC5L, AP4E1, PDPR, TM2D2, EFNB2,
SLC8B1, STRBP, TATDN2, MICAL3, APH1B, HLTF, POGK, COL12A1, ITGA11, KIF21B, MTMR1, HSDL1, FICD, GANC, TDG, CASR, TRAPPC2L, RBM14, PLEKHF1, RAB3GAP1, RPS6KA3, LIMD1, FGD3, KLHDC9, SH3BP2,
IQCE, HELZ, ENAH, SRSF7, TSLIG3A, VIRMA, BCKDK, ZC3H14, METTL25, ARMCX2, PUM3, MST1, FBLN5, MAN2A2, VDAC3, RPS25, PPIH, PTGES2, CSDC2, TFPT, MATN4, NMT1, PPP6R2, SNTB2, ZNF70,
PEMT, PTPRG, TERF1, RBM8A, DHDDS, CCDC97, DIPK2B, GATAD2B, PRCC, GBF1, SLC35A5, TRMT10B, HDAC2, TMEM183A, BOC, FAM149A, KRT18, ATP6V0D1, PRORP, CWF19L1, MRTFA, LDLRAP1, CDH13, RCAN1, EFNA1,
NUS1, RHOT1, PLPBP, RHOBTB1, CUEDC2, SLC12A6, TTLL1, CEP192, A0A5G2QE41_PIG, ROBO1, ULK1, DAGLA, NAGK, OGFRL1, LHFPL4, TNRC6C, TRMT10A, TANC2, CD53, RAB6A, RPS6KB1, PSMB3, CDK19, TRMT6, IKZF4,
TIMCC, AGK, TNPO2, GP1BB, IAH1, SDC3, GRIFIN, RFLNA, RIGI, FAM8A1, SNAI2, FOXO4, PRRT3, HEXA, TMEM128, POLR1D, ANKRD52, PPP2R5C, ZNF185, TMX4, EIF1, ATXN7L1, ATP6V1D, LOC110259162, KANK1,
PPP1R15B, SDF4, ERMAP, LAS1L, DCT, FCER1G, MCCD1, PA2G4, ACTN1, SLC10A7, AGO2, MYEF2, RDH11, NEGR1, TADA2B, MIR181B-2, PIGC, RNF123, PEX11A, IKZF2, VAC14, TOR3A, IFT88, PBXIP1, CLPX,
SEM1, COQ4, NDUFS7, SMARCC2, HBS1L, LOC100524855, ZDHHC2, MYL9, WDR12, STX7, GCC2, RBM48, CD63, VTI1A, SPNS1, ABCE1, LRRC1, LRRN4, NDUFA9, KCNE5, DPP8, POC1B, SNX1, C1GALT1C1, ATG9A,
SKIC2, NR1I2, ZZZ3, SACM1L, RING1, OPHN1, ADCYAP1R1, FXYD2, AOPEP, CZIB, SLC39A9, POLR1H, PPP1R12B, CC2D1B, CARMIL1, WDR47, CALD1, MYO9A, G6PC3, NTRK3, FGF2, SERBP1, ARHGAP21, UQCRC1, RUNX3,
ETS2, MDM4, C14orf39, HSPB8, SP110, SLC66A3, DTD1, ABCB8, BNIP2, GNA12, NCEH1, BECN1, PWWP3A, USP40, KIAA1671, WDR20, VWA5B2, ERGIC3, ADGRA2, PCBP4, TPP2, USP38, GARS1, EXD2, IPO11,
OXR1, NIBAN2, SLC9A6, ZBTB6, HYCC1, ARMC9, CAMSAP1, IMP4, COPB2, AARS1, ZBTB41, NCAPG2, MKKS, RPL35, JCAD, GSG1L, KCNJ8, CLN6, ST6GALNAC2, NPC2, COQ5, ABHD14A, KLF5, PIK3R5, TMA7,
BRICD5, NHERF2, PARP1, ADAM19, CDK12, RNASEH2B, ARF6, DENND4A, TMEM70, TMEM144, CSPG5, TFAM, TIA1, NBEAL1, PLEKHS1, MTPAP, KCNIP2, TGFBRAP1, TSC1, EPB41L1, EEF1AKMT3, BTRC, MRAP2, NME1, CPT1B,
RABAC1, ERI2, RABGAP1L, PYURF, SEC22A, PON2, PCSK2, A0A287B6B5_PIG, NUP35, CCPG1, GALK2, COX6B1, DALRD3, MTO1, RBM10, PIGU, AQP5, CNDP2, UAP1, CRYZL1, SLC19A1, C1QTNF1, NXT2, RIC3, SPOP,
ENTPD7, MTHFD1, LRRC3C, PARP4, ZBTB33, STARD7, XBP1, SUCLA2, GIGYF1, EIF4E, NUP205, ENSA, TTLL3, EIF4EBP1, MSI2, NRDC, BRI3BP, TMEM209, ROCK2, TTLL5, GRAMD1C, TSNAX, TAPBPL, TMLHE, CLEC2D,
ZFYVE1, ACSL3, CD4, CTSZ, SH3D19, CYP2D6, PLLP, DAAM2, SLC7A7, RGL3, DNAJC8, SETD5, EBF1, MOB1B, SLC34A2, KLHDC10, ENO3, LIX1L, DBP, HAUS6, TRIP11, MAP3K2, ANKRD50, GPR180, PFAS,
RETSAT, RIT1, FAM102A, KLF6, AP4S1, TMBIM4, RMI2, RAB27A, GOLIM4, OLFML2A, CNNM3, MBOAT2, ZYG11B, SUDS3, BTD, SNX13, ARRB1, SLC25A27, SCD, LOC100738642, GRIPAP1, ASH2L, EPC1, YIPF1, LRCH4,
PPP2R1B, SLMAP, MTUS1, E2F4, DSG2, CCDC93, ENPP5, SETX, PIR, MEGF9, CCT4, FUT2, NSL1, C6orf89, IRAK1, IMMT, CLDN1, LOC110257935, TPRA1, HYI, NHLRC2, MORC2, COG1, ZFPM2, CPLANE1,
PLCXD3, LOC100517129, PITPNB, BROX, DIABLO, ADGB, SNORC, CPEB2, GYS1, LOC100512195, DENND4C, SCFD1, GRK5, ACER3, ALG5, CLK2, EMP3, TRANK1, ITGB5, CCHCR1, DIRAS3, CDH11, CNTF, CHMP4C, ARF5,
LRPAP1, AHCYL1, MBOAT7, RPS8, APEH, CFTR, EDC4, GSPT1, PIAS3, CCNT1, SREBF2, TOMM7, ARG2, HSD17B4, ALDH18A1, COL18A1, CLPTM1L, DCP1B, RANBP9, EXOC6B, SLC39A7, ENTPD5, VMP1, OXSR1, PHC3,
BGN, DST, CIAO2B, FXYD5, MIEN1, XPOT, ANKS6, INTS3, LAMTOR3, MBNL3, ACP2, ADGRL1, SNW1, NCAM1, ADAM12, PKD2, ASAP1, TRAM2, FAM114A1, IL17B, ZNF217, ACP1, SLC38A2, KDM4C, ATP6V1H,
HCFC1R1, SGPP2, TMEM116, LMF2, MTARC1, FCHSD2, CROT, FKBP10, TTLL7, YBX1, CSF1, TSPAN11, ZNF706, WDR55, LRPPRC, SCRN3, SUSD6, CDC26, SRSF10, PPP2R3A, DIMT1, SLAIN1, DDX21, TNPO1, HBB,
ANG, TIAL1, PCOLCE, BDH2, TMEM41A, SLC25A43, NPEPPS, ERFE, ARPC1B, CAPZA2, CNKSR2, STAG2, CYRIA, NR2F2, NOL12, NCBP1, CLK1, C1QL4, SLC4A4, RETREG2, ANXA7, TTC31, CDC14A, BASP1, FAF1,
PGAM5, PTGES, EMC2, COPS7A, PRRX1, SRGN, SNX14, SPAST, TMEM229B, LOC100512181, GNL2, SCN8A, TM4SF18, UTP4, ZFP64, DERL1, NIPAL3, CLDN3, MANBAL, HUS1, CRYL1, TMEM65, TERF2IP, ASCC1, ECE1,
LRP6, MRPL1, MYADM, CD34, IRAK3, CARM1, TRPS1, NSFL1C, SNX18, PLPP2, FBXO30, PIGT, FGF14, GATC, SMC4, RBAK, C8orf37, PPHLN1, SUFU, ERH, NOP10, MTA3, USP1, FNDC3A, SUPT3H,
DAB2IP, CENPM, NDST3, PARP2, STAM2, LOC100157018, CD276, PACSIN1, DNAJB2, COX15, GFRA1, SOCS4, TBC1D9, ARID5B, ARMC1, RFWD3, ORAI2, IGF2R, GOPC, KLHL22, LIN52, ADD1, INPP5A, ACSS1, TMEM184C,
SMAD9, NEMF, ASF1A, TOR1AIP2, GGCX, KRT15, SCG2, CDKN1B, BRD4, ATP2B4, UNC5B, IPO9, BOK, EXOSC4, ST7, DFFA, LOC110258620, MIR935, FKBP4, LHPP, MRPL18, NAMPT, RTN4R, FAM117A, HELLS,
IKBIP, WASL, NPAS2, SERPINE2, APPBP2, PITPNM2, ST14, CHPF2, ADIPOR2, I3LAX9_PIG, NAXE, CUX1, RLIM, DOC2A, ZBTB7A, LOC100153366, ABCC9, TTYH3, NR4A3, RBL2, NFKBIL1, ZYX, LRRC20, CEP164, NAV3,
CACNG8, NUDCD1, ASAH1, TXNDC11, PPME1, USP25, AP2B1, CERS6, C8orf82, DSP, GZMB, KMT2D, GLUD1, MYCT1, WNK1, CORO6, PLEKHA2, PDLIM3, NT5DC2, SGCE, SOCS5, PIK3C2B, FAM120B, KDM5C, TMEM41B,
NCK1, GRIA3, MMP16, LOC100622780, ZNF740, PCDH9, METTL3, ADSL, INTS6, POMT2, DNAJC1, LRRC58, IARS1, LAMA4, CTSO, ENTPD4, PLD2, ERCC6L2, FADS6, SLC22A23, TEP1, TP53INP2, CAPZA1, MIR181A-1, SCAF4,
YPEL1, ACTR8, ZNF664, SYNPO2, VPS35L, ADAMTS5, PERM1, JTB, DMTF1, BRPF1, ITGAV, TPI1, POLI, CCDC47, GUCY1B1, JCHAIN, RGPD4, LIAS, MPPED2, LCP1, RCOR3, VPS35, SCMH1, PGM1, GTSF1,
ZCCHC7, NUAK1, EFL1, HPS3, VAX1, SLC30A7, WBP1, AP2M1, LIMS2, SP4, BBLN, TRARG1, LAMTOR1, DIP2B, DECR1, ATP1B3, MBD6, TMEM278, XPO1, ZBP1, ABCA9, ARHGAP29, THRA, CENPI, KLF3,
ATP5PB, SEC22C, SHISA5, ZCCHC2, SEPTIN2, FGD6, FOXQ1, DNAJC7, H1-3, ING4, CADM1, A0A5G2R0P8_PIG, FMR1, MICAL2, MED17, BOD1, STARD13, ELOA, ANK2, CMBL, GBA2, ANKRD27, HEBP2, MDM2, HDAC7,
ZNF134, KDM6A, CYP2A19, PLK2, WDTC1, SPART, CARF, TMEM47, RBCK1, BLTP1, RASSF4, APOA1, CDCA7L, MRPS26, PRKCQ, NBL1, MMS19, SHPRH, DNAJA4, NLRP12, BICC1, NAA38, SYNCRIP, TAOK3, MRRF,
CDC7, PHLPP1, FCHO2, ADGRA3, TEX261, COA4, GREB1L, FBXO6, ZSCAN26, THSD4, RPE, FBXO42, CIC, TNS1, MAML3, SEMA6D, GOLM2, RPS6KC1, FBXO7, STAM, NRSN2, PLAT, MEX3A, PLEKHB2, SNRPG,
CTDNEP1, CTSV, RFK, IREB2, SEPTIN7, UBQLN4, ARID4A, P2RY12, CLEC14A, MAL, GATAD1, RPL39, TTC22, COL5A1, CTTNBP2NL, KMO, RC3H2, TIMP1, INO80, PFKFB3, ZNF516, TTC33, CHST2, HMGB1, TRIM66,
LOC100154179, DBT, SNAP23, IL13RA1, RANBP10, ZNF362, SUPT5H, IRAG1, ANAPC5, CCDC90B, CNTLN, WWP1, INPPL1, PFKP, LOC100512210, GNB5, UTP23, RAB23, DR1, HNRNPD, H2AC21, FBXO3, TENM3, SMPD4, GLCE,
MTF2, NRARP, GDAP2, EXO5, KLHL18, TESK1, SET, SIK3, CASK, UVRAG, HK1, RPP21, RPP30, AAK1, INSIG1, MRPS22, SARS1, MADD, SRSF9, WAPL, RASIP1, UGDH, GAB2, SCG5, CSNK2A2,
FBRSL1, SYNGAP1, TYROBP, CENATAC, RPS2, SLC1A5, FN1, NAA25, LMBRD1, BOD1L1, SDF2, LEO1, IQSEC1, DAB1, PSME2, C1QA, ENG, FAM199X, CHD1L, RND3, TBC1D13, MGAT5, RNPEPL1, RORA, RAB25,
RMP64, THAP5, C7orf25, PRKD1, SFXN4, RHOBTB3, CLIC2, TBC1D23, PDE6D, ZBTB39, NUP155, LRRK1, B4GALT3, ATG5, PARP11, OLFM1, TEC, TBXAS1, PER1, CATSPER2, VAMP7, AHCY, MRPL52, PHF11, CAVIN3,
ZMIZ1, GON4L, POLR3D, RCOR1, SENP1, DCTN5, RNF181, SGK1, HAMP, YWHAG, MAD2L1BP, GM2A, PTPRD, PANK4, TMEM167B, TRMT112, NIT1, CABIN1, LOC100515837, POFUT4, ANKRD46, PTGIS, GIT2, PLA2G7, CWF19L2,
RBBP6, LGALS1, FBXW11, SPTLC1, ZFP30, CYSRT1, SMTN, ARL1, RNFT2, PUF60, CA11, AMD1, CDKN2AIP, COQ10B, ABHD6, TADA1, PDGFRL, COL14A1, ITGB2, OLFM3, TADA3, UBALD2, THSD7A, PTPN9, RGS16,
SPRED1, BAALC, CIART, PPP4R3A, ABI2, DERL3, TTL, EIF4E3, VHL, MIR130B, SLC25A1, RRAGC, LOC100525318, TIPARP, GOT1, RPLP1, SIAE, IDH3G, SH3PXD2A, WDR7, DNAJB11, LRR1, SACK1A, PTPRK, SUN2,
GPR107, VAMP3, GOSR2, CSMD1, SPOPL, CREB1, SMAD6, ZNF423, PPCS, PARP14, TXNDC5, TPBG, SNRNP200, SLC16A13, REPIN1, PIK3IP1, ZBTB10, ATP5F1E, HIP1R, TLCD3A, PPARG, TBC1D19, TMEM98, ESM1, MLLT3,
TEX10, UBR2, TMEM62, TRPV5, EIF3I, ZBTB38, DUSP1, TPST1, MX1, GTF3C4, MRPS2, PAPPA2, KHNYN, FXYD6, HIGD2A, LCORL, MCAT, MAP3K21, COMTD1, F1S975_PIG, LOC106506400, CAPN5, PRTFDC1, TFPI2, DLAT,
TMEM254, MAP3K3, TRHDE, GTF2E2, TMEFF2, FAM204A, AP2A1, CEBPD, PRKAG1, ARHGDIB, SLC2A12, ASB3, HEXIM2, USP45, GBE1, TVP23C, NME4, PPP1R7, DPCD, IRF3, RFC3, MMP2, NPPC, GPC1, CNOT2,
OAF, MPZL3, PCLAF, SUCLG1, MIF, UTP11, GLIPR2, CALCOCO1, MPHOSPH9, UBE2D4, SLC5A8, ESYT1, EXOSC6, TTC1, CCDC50, MXI1, ATIC, IBTK, TMEM243, GSK3A, NOTCH4, CLIP1, BCL2L11, CC2D2A, LRIG3,
PPP1R15A, TBL2, SLC16A5, STAT5A, PRKCI, SRP54, CTDSP2, POLR2C, CHRDL1, RAD18, TRPM7, TLK1, DNTTIP2, CCDC127, VPS11, CCNB1, SLC7A9, PADI2, RNF26, HSPE1, ACOT9, GRN, AHCYL2, CREM, PIP4P2,
UBTD1, MROH1, OTUD4, MMP14, ACVR2B, SYTL2, ANAPC1, OPTN, FGF23, EFCAB14, SNX9, MARCKS, KIAA0040, COG7, FRMD4A, PHACTR3, PREPL, FAM20B, PSME1, CCNDBP1, AP1B1, NRROS, SNF8, RASSF8, AGT,
NIPSNAP3A, ARSL, DNAJC14, PCCB, CABLES1, ECHDC1, NUP133, SPACA6, THAP11, RBM4B, SEC11A, RAPGEF4, RARRES2, PES1, TRERF1, CD84, TP53BP1, UGP2, C2CD5, ADAR, RIN3, DYNLL1, BBS4, TMEM214, HNRNPH3,
NTAQ1, PPP2R2A, NAA15, TLE2, ICA1L, TMOD3, FARSB, BRD7, FAIM2, NOVA2, GUCY1A1, ZDHHC16, C2orf76, PRMT5, CARNMT1, STXBP1, FZD7, WDR6, GGACT, CGRRF1, SSH1, CRB2, CCT5, DNAJC10, IDH3B,
PPM1M, GOLT1B, IL17D, BCAS3, TM7SF3, CCBE1, NDUFAB1, TRAPPC4, PPP2R5A, EDF1, CXADR, STXBP3, TOP1, RGS4, CD83, MAST4, RNF41, KLF4, UBE2J1, PMPCB, DUSP18, ND6, CLIP4, CEBPG, CLC,
FBXL19, ASNS, GORASP2, CFAP97, PIK3AP1, CALU, TRA2A, PRPF39, CTSS, DDX18, USP8, PGLYRP1, SMARCD1, PTEN, AGPS, SRP72, FBXO32, UFC1, MAPK6, ITGB1BP1, ABHD4, MESP2, GLYCTK, F1S4M2_PIG, GET1,
EIF2B2, CAPN7, CADPS2, NCOR2, LOC100511937, FRMD6, ARHGEF2, AK4, SLC8A2, EMC3, FCF1, USP28, CHMP4B, ZFYVE26, ELP3, KIFBP, MYD88, ANAPC16, BTBD9, GRIK2, PANK3, ALS2, ANKRD13C, CEP41, NEO1,
OGDH, STK35, EIF2AK2, SEC23IP, LOC100153205, PLPP4, PAFAH2, RICTOR, ENTPD1, DLST, CTNS, SLC39A1, SLC39A11, SLC33A1, GSTK1, I3L7K4_PIG, TBCB, SALL1, CHIC2, LPGAT1, F1RHI4_PIG, CD99L2, SEMA5B, CAMK1D, TTC9C,
USP34, MIR23A, RNF224, FAR1, CD69, SEC14L1, MCU, CTRC, BBC3, TUBB4A, TRIM9, MIR105-1, CLSTN1, ZFP36L2, SPRED2, SBNO2, CIAO1, VPS37A, NSF, BCL9L, DNMBP, MARK1, LTBP1, ECHDC2, SETD2,
FOXP3, COG6, MTMR2, TMEM263, COLGALT2, HDGF, SEC61A1, RALB, EGFL8, CDKN2C, USP12, KDELR1, TTLL10, DLD, SBNO1, MCOLN2, SMAD2, AKIRIN1, INTS12, USO1, MBTPS2, DOK5, CDK5RAP3, LOC100620521, SGCA,
KLHL14, ZNF609, LOC106504189, NEK4, NUDT16, MRPL3, SMG5, GPATCH2L, TNFSF12, RANBP1, RBMS2, GEMIN5, CYC1, SH2B3, CCDC71L, ZNF280B, CAPN15, H2AC12, MAGI1, UNK, GPD2, PHYHIPL, CD55, SMARCA4, STAT2,
MFSD8, RNF11, PRKAA1, ARL6, KLHDC2, U2SURP, BEX1, ACP5, PCM1, FRMD4B, OSBPL1A, EPHA5, CCN1, TKT, ZNRF3, SCAND1, MRPS24, RELT, NUCB1, MTREX, RNF115, LOC100521688, HYOU1, APCDD1L, IFT172,
SNAP29, NUP210, MRPL53, TASOR, RALY, IPO13, RASAL2, BAIAP2, DUSP16, PDE4D, NRBF2, PGD, ETFDH, PIGO, NAB2, CDYL, VSTM4, SVIL, PRRG1, SNRK, LOC100624131, BAG3, SLCO3A1, TMEM127, FIP1L1,
RNF5, PCGF2, UBLCP1, NFX1, PGAP6, EBF3, CBR4, SLC44A3, TPST2, XRN1, ZMIZ2, XPR1, CDK7, TMEM181, IARS2, SLC8A1, BRCA1, PDGFC, BAG4, LRCH1, SRBD1, TMED3, PRNP, LZTS2, SPI1,
MTOR, MAZ, VSIG4, P3H2, PTPRA, PTPN11, RNPS1, LOC100154182, ERI3, BMP4, SLC44A1, TMEM131L, ATOSA, ADO, C5orf24, MSH4, SLC2A3, ATF7, HEATR5A, CTTNBP2, CEP68, MYBL2, APOA4, UCHL3, SLC52A2,
ZSCAN29, GPAM, COG5, FBXO4, CDH16, PDIA5, FOXE3, SNX29, GTF3C3, FAM13C, GLIS2, RALA, WDR19, GPX4, ZC3H7A, WASF3, ssc-miR-30a-5p, PCCA, MPDU1, RPP40, WRN, SSBP1, XPC, MTFR1L, PFKL,
TMEM135, PRDM4, IDH3A, NKAPD1, AUH, ADAM9, C1orf198, UFSP2, SECISBP2, ABI3BP, ZNF24, VCPIP1, ADAMTS13, RGL2, UBR3, VEGFC, GALNS, CMPK1, NAA60, SMG7, MANF, WDR13, EPCAM, FUNDC2, LOC100153468,
MEOX2, AGL, ICE1, HAS1, ZNF148, MINDY1, SLC44A4, ACADL, MIER3, CHSY1, VAMP4, PLEKHA6, ZNF827, CAMK2G, ZFP14, PRCP, BCL2L1, ADAMTSL4, HIVEP1, BABAM2, TCAF1, LOC100621521, IVD, WDR86, HDAC4,
NAPA

Genes annotated directly: confidence 2, Array (1037):
A0A286ZUD7_PIG, A0A287BDP1_PIG, A0A5G2QCF0_PIG, A0A5G2QKX6_PIG, ABCB7, ABCG2A, ABHD16A, ABHD2, ABLIM1, ACLY, ACO2, ACOX1, ACSL1, ACSL4, ACTA2, ACTC1, ACTG1, ACTN4, ACTR10, ACTR1A, ACTR1B, ACTR2, ACY1, ADD3, ADGRE5,
ADGRF5, ADGRG1, ADGRL2, ADGRL3, ADNP, ADRA2A, AFF4, AGA, AGER, AGFG1, AGPAT1, AGPAT3, AIDA, AIG1, AIMP1, AKAP13, AKR1A1, ALDH1A2, ALG10, ALG11, ANKIB1, ANKLE2, ANKRD17, ANKRD9, ANO10,
ANTXR1, ANXA11, ANXA5, AP1G1, AP3M1, APEX1, APH1A, APLP2, ARAF, ARCN1, ARF1, ARFGAP3, ARFGEF2, ARHGAP35, ARHGAP5, ARHGEF12, ARHGEF9, ARID2, ARL6IP1, ARL6IP5, ARL6IP6, ARPC1A, ARPC2, ARRDC4, ARSA,
ARVCF, ASCC2, ASH1L, ASXL2, ATAD1, ATAT1, ATF2, ATF4, ATF6, ATF6B, ATF7IP, ATG4A, ATN1, ATP11B, ATP1B1, ATP2A3, ATP2B1, ATP5F1A, ATP5F1B, ATP5IF1, ATP5MC1, ATP5MC2, ATP6V0A4, ATP6V0C, ATP6V1A,
ATP6V1E1, ATP9A, ATP9B, ATRAID, ATRN, ATRX, ATXN1, ATXN2, B3GALNT2, B4GALT1, BAG6, BAZ1B, BAZ2B, BBX, BCL7C, BCLAF1, BIRC6, BMP5, BMPR1A, BMPR2, BNC2, BNIP3L, BPNT2, BRAF, BRD10,
BRD2, BSG, BST1, BUB3, BZW1, C16orf72, C1orf21, C1QB, C5orf51, C7, CACUL1, CALCOCO2, CALM1, CAP1, CAPN2, CAPN6, CAPZB, CAV1, CBX3, CBX5, CCAR1, CCDC186, CCDC25, CCN2, CCND2,
CCNG1, CCNH, CCNI, CCNT2, CCSER2, CD109, CD164, CD47, CD9, CDC27, CDC42, CDC45, CDC73, CDIPT, CDK4, CDS2, CEBPZ, CERS2, CETN2, CFI, CFLAR, CGNL1, CHD2, CHD6, CHMP4A,
CHN2, CHP1, CILK1, CITED2, CLCN3, CLDN4, CLDN8, CLDND1, CLIC4, CLINT1, CLOCK, CLU, CNGB1, CNIH4, CNN3, CNNM2, CNOT1, CNOT6L, COL1A2, COL3A1, COL4A4, COL6A2, COL6A3, COPA, COPG1,
COPG2, COPZ1, COPZ2, COX5A, COX6A1, COX7A2L, CPEB4, CPNE1, CPNE3, CPVL, CREB3L2, CREBRF, CREG1, CRIM1, CSDE1, CSNK2A1, CSTB, CTDSPL, CTNNB1, CTSB, CTSC, CTSH, CUL1, CUL3, CXCL12,
CXCL16, CYB5A, CYB5B, CYBRD1, CYFIP2, CYLD, DAD1, DAG1, DAZAP2, DBNDD2, DCAF7, DCN, DCTD, DCTN4, DDIT3, DDOST, DDR1, DDX17, DDX6, DEGS1, DESI2, DGCR2, DHRS3, DISP1, DLG1,
DLG5, DNAJC3, DOCK8, DPAGT1, DPM1, DPP7, DPY30, DROSHA, DTNA, DTNB, DUOXA2, DYNLL2, DYNLRB1, DYNLT1, DYRK1A, ECE2, EDNRB, EEF1B2, EFEMP1, EIF2A, EIF3H, EIF3K, EIF3L, EIF4A2, EIF4EBP2,
EIF4G1, EIF4G3, EIF5, EIF5A, EIF6, ELMO2, ELOVL5, EMC4, EMCN, EMP2, EPAS1, EPB41L4B, EPDR1, EPHA4, EPHX1, EPHX2, EPRS1, EPS15, EPS8, ERAL1, ERBB4, ERCC3, ERGIC2, ERMP1, ERP44,
ESD, ETS1, ETV6, EWSR1, EXOC1, EXOC2, EXOC4, EXOSC7, F11R, F1STV2_PIG, FAT3, FBN1, FBXL20, FBXL5, FBXO21, FCGRT, FDFT1, FEM1B, FERMT2, FGFR2, FHIP2A, FHL1, FKBP1A, FLOT1, FLRT3,
FLT1, FMOD, FNDC3B, FOLR2, FOXE1, FOXJ3, FOXK2, FOXN3, FOXO1, FOXO3, FRS2, FRY, FRYL, FRZB, FTL, FUBP1, FUCA2, FUS, FYCO1, FZD5, G3BP1, GAB1, GABARAP, GABBR1, GANAB,
GBA1, GET4, GFPT1, GGN, GHITM, GHR, GINM1, GJA1, GJB1, GLB1L, GLB1L2, GLG1, GLIS3, GLT8D1, GLTP, GLUL, GNA13, GNAI2, GOLGA7, GOLPH3L, GOSR1, GOT2, GPAT4, GPCPD1, GPRASP3,
GRID2, GRK3, GSC2, GSK3B, GSR, GTF2A2, H3-3A, HACD2, HACD3, HADH, HDAC1, HDAC9, HECTD2, HHEX, HIF1A, HLA-DRA, HMBOX1, HMGN4, HNRNPA1, HNRNPA2B1, HNRNPC, HNRNPF, HNRNPK, HNRNPL, HNRNPUL1,
HOOK3, HSD17B12, HSP90AA1, HSP90AB1, HSPB6, HSPD1, HTRA1, HUWE1, I3L9Z6_PIG, I3LBH4_PIG, ID2, IDE, IDH2, IDS, IFIT5, IGBP1, IGF1, IGF1R, IGFBP5, IGFBP7, IKZF3, IL1R1, ILRUN, INO80D, INPP5B,
INVS, IPO5, IQGAP1, IST1, ITGA3, ITM2C, ITPA, ITPR2, IYD, JAZF1, JMJD1C, JOSD1, KALRN, KANK4, KANSL1, KARS1, KAT7, KCMF1, KDM2A, KDR, KIDINS220, KIF16B, KIF5B, KIRREL1, KIT,
KLHL24, KLHL28, KMT2A, KMT2E, KREMEN1, KRT8, KRTCAP2, LAMB1, LAMC1, LAMTOR5, LAPTM4A, LARP1, LCLAT1, LDHB, LENG8, LGALS8, LGALSL, LGMN, LIMA1, LMBRD2, LMO3, LMO7, LOC100127131, LOC100152536, LOC100154071,
LOC100158121-2, LOC100515554, LOC100517166, LOC100519675, LOC100621389-5, LOC100624648, LOC100624650, LOC100737113, LOC100737768, LOC100739719, LOC102164863, LOC102165761, LPCAT3, LRATD2, LRP2, LRRC28, LTA4H, LUM, LUZP1, LY6G5B, LYPLA1, MAB21L3, MACF1, MAGED1, MAGI3,
MAGT1, MAL2, MAML2, MAN1A2, MANEA, MAOA, MAP4K3, MAPK1, MAPK1IP1L, MAPRE1, MAPRE2, MARF1, MAX, MBD2, MBIP, MBNL1, MBNL2, MCCC2, MCL1, MCM2, MDH1, MDH2, MEA1, MEAF6, MECOM,
MED12, MED13, MED13L, MED14, MED28, MED6, MEF2A, MEF2D, MET, MEX3C, MFSD6, MGA, MGLL, MGP, MICU2, MINK1, MIR328, MIR574, MKLN1, MLEC, MLF2, MLLT10, MLXIP, MMADHC, MORF4L1,
MORF4L2, MORN4, MPZL1, MRPL17, MRPL49, MRPS10, MRPS21, MRPS6, MRTFB, MSL3, MSN, MTCH1, MTCL2, MTDH, MYH11, MYL12A, MYO10, MYO1D, MYOF, NACA, NBR1, NCK2, NCKAP1, NCOA1, NCOA2,
NCOA3, NCOA6, NCSTN, ND4L, NDUFA12, NDUFB8, NDUFS4, NDUFV2, NDUFV3, NEDD4L, NEDD9, NELFCD, NF1, NFE2L1, NFE2L2, NFIB, NFS1, NHSL1, NICN1, NID1, NISCH, NKTR, NKX2-1, NOP58, NOTCH2,
NOX4, NPTN, NR2C2, NRAS, NRP1, NSD3, NT5C2, NUCKS1, NUDT4, NUDT7, NUFIP2, NXF1, OAS2, ODF2, OGA, OLA1, OSMR, OTOP1, OTUD5, OXA1L, P4HA1, PABPC1, PABPN1, PAFAH1B1, PAK1,
PAK2, PALS1, PAPOLA, PARM1, PARVA, PBX1, PBX2, PCBP1, PCBP2, PCK1, PCMTD1, PCYOX1, PDCD6IP, PDE1A, PDHA1, PDIA3, PDIA4, PDIA6, PDK3, PEG3, PERP, PEX19, PFN2, PGAM1, PGK1,
PGRMC1, PGRMC2, PHACTR2, PHF20L1, PHIP, PHYH, PI4KA, PIAS1, PICALM, PIGA, PIGB, PIK3C2A, PIK3C3, PIK3R1, PIP4K2C, PKIG, PKN2, PLD3, PLP2, PLPP1, PLPP3, PLS1, PLS3, PLSCR4, PLXNA1,
PNISR, PNP, PNRC1, PNRC2, PODXL, POLDIP3, POLR2F, POPDC1, POU2F1, PPA1, PPARGC1A, PPIA, PPIB, PPP1CB, PPP1CC, PPP1R12A, PPP1R2, PPP1R9A, PPP2CB, PPP2R1A, PPP3CA, PPP3CB, PPP4R3B, PPT1, PPT2,
PRDM2, PRDX1, PRELP, PRKAR1A, PRKAR2A, PRKCA, PRKD3, PRP4K, PRPF8, PRRC2A, PRRC2C, PRRT1, PRRX2, PSAP, PSAT1, PSENEN, PSMA4, PSMB4, PSMB6, PSME3, PSMF1, PTBP3, PTDSS1, PTP4A1, PTPN13,
PUM1, PUM2, PWWP3B, PXK, PYGO1, QDPR, QKI, QRICH1, R3HDM2, RAB10, RAB14, RAB15, RAB1A, RAB27B, RAB2A, RAB5A, RAB7A, RACK1, RAD23B, RAE1, RALGAPA1, RALGAPB, RB1CC1, RBBP7, RBM39,
RBM47, RBMS1, RBMX, RC3H1, RDX, REEP3, RFX7, RGS5, RHBDD2, RMND5A, RNF10, RNF103, RNF13, RNF146, RNF149, RNF150, RNF38, RNF4, ROMO1, RPL12, RPL19, RPL34, RPL36AL, RPL5, RPL6,
RPL8, RPN1, RPRD2, RPS12, RPS24, RPS27, RPS4X, RPS5, RPS6, RPS9, RPSA, RRAGA, RRBP1, RSF1, RTN3, RUBCN, RYK, RYR2, S100A11, SAP18, SARAF, SAT1, SCAMP2, SCAMP3, SCARA3,
SCARB2, SCD5, SCML1, SCPEP1, SDC2, SDC4, SDCBP, SDHA, SEC31A, SEC62, SEC63, SEL1L, SELENOF, SELENOP, SERINC1, SERINC3, SERP1, SERPINH1, SETBP1, SETD7, SF3A1, SF3A3, SF3B1, SF3B3, SFTPB,
SGPL1, SHOC2, SKP2, SLA-11, SLA-2, SLA-6, SLA-DMA, SLA-DQA, SLA-DRB1, SLAIN2, SLC22A17, SLC25A3, SLC25A35, SLC25A44, SLC25A5, SLC26A7, SLC29A1, SLC30A3, SLC30A6, SLC30A9, SLC31A1, SLC50A1, SLC6A8, SLC9A4, SLIT2,
SLK, SMAD4, SMARCA5, SMC3, SMIM11, SNTB1, SNU13, SNX17, SOD1, SORBS2, SORD, SORT1, SOS2, SP1, SP3, SPARCL1, SPATS2L, SPCS2, SPINT2, SPOCK3, SPTLC2, SRD5A1, SRF, SRI, SRRM2,
SRSF1, SRSF11, SSB, ssc-miR-150, ssc-miR-181d-5p, ssc-miR-202-5p, ssc-miR-499-5p, ST13, ST3GAL3, STAT1, STAT3, STAU1, STAU2, STIM1, STOX2, STRN, STT3A, STT3B, STX16-NPEPL1, STX17, STX5, SUMO2, SUPT20H, SURF4, SUZ12,
SYNJ2BP, SYPL1, TAB2, TACC1, TAF1, TAF9B, TAGLN2, TAOK1, TAX1BP1, TBC1D5, TBL1XR1, TBX3, TCF4, TEAD1, TEK, TENM1, TERF2, TET1, TET2, TFG, TGFBR2, THRAP3, TIMP2, TIMP3, TJP1,
TLR4, TM6SF1, TM9SF2, TM9SF3, TM9SF4, TMED10, TMED2, TMEM120B, TMEM141, TMEM170A, TMEM231, TMEM45A, TMEM9B, TMSB10, TMSB4X, TNFRSF1B, TNKS, TNKS2, TNRC6A, TOMM22, TPCN1, TPD52, TPM1, TPR, TRAM1,
TRAPPC6B, TRIM8, TRIOBP, TRIP12, TRPC1, TRPC4AP, TSC22D1, TSC22D3, TSN, TSPAN1, TSPAN14, TSPAN3, TSPYL1, TSPYL2, TUBA4A, TUBB, TUBG2, TUT4, TXN, TXNDC12, TXNDC15, TXNIP, UBA1, UBA3, UBAP2,
UBAP2L, UBB, UBE2H, UBE2K, UBE2L3, UBE4A, UBL5, UBN2, UBR4, UGGT1, UQCRC2, USP22, USP24, USP7, USP9X, UTRN, VAPB, VCL, VCP, VEGFA, VEZF1, VIM, VKORC1, VPS28, VPS29,
WAC, WASHC5, WBP1L, WDR82, WFDC2, WIPF2, WLS, WSB1, XPNPEP1, YAP1, YBX3, YEATS2, YIPF3, YPEL5, YWHAH, YWHAQ, YWHAZ, ZAR1, ZBTB17, ZBTB20, ZBTB22, ZBTB44, ZBTB7C, ZDHHC3, ZDHHC6,
ZFAND3, ZFHX3, ZFP36L1, ZMAT2, ZMYM3, ZMYND11, ZNF207, ZNF385B, ZNF644, ZNF652, ZNRF2, ZZEF1

Genes annotated directly: confidence 3, Array (60):
YWHAB, ND4, A2M, SSR2, JAK1, HSPA5, ATP1A1, HSPA8, SDHB, NUDT3, COX1, GPI, EEF1A1, ND3, ND1, MUC13, TMBIM6, RPL4, ND5, PTMA, DUOX2, CYTB, COX3, HSD17B8, ENTREP1,
HSF4, LAMP2, SON, SPARC, RPS3, ND2, DPYSL2, IGF2, LGALS9, TLR3, ssc-miR-10a-5p, ANXA2, PLCB4, ATP8, NFAT5, COL6A1, PKM, APP, ITM2B, ACTB, EIF4H, TG, B2M, ATP6, HIPK1,
ATP6V0E1, DDX39B, CFL1, COX2, ANPEP, GAPDH, TMEM59, SRPRA, HSP90B1, GNAS

Identifier: BTO:0001379
Parent terms: is a endocrine gland; part of throat
